# H2369

Organism: Homo sapiens
Source: Harmonizome dataset COSMIC Cell Line Gene Mutation Profiles
Set type: cell line
Association: gene-cell line associations by mutation of gene in cell line
Measurement: gene mutation by data aggregation

cell line derived from -666 (Catalogue of Somatic Mutations In Cancer)

Genes (260):
SLC8B1, ELFN1, HSPA9, SZT2, SYT4, DPP8, RP1, HPSE, PLCB3, TNRC18, PKHD1, SVEP1, HK1, PAX7, SH2D3C, SMG7, PAQR5, RNF115, HPSE2, ZNF287, IFI27L1, PML, DGKD, CEACAM5, RNF31,
DOCK1, TXNIP, H2AC14, RIPK2, NLGN4X, TCP1, ZNF229, FAM185A, KCND3, OTUD7A, SOAT2, OTOA, SPG11, TAF11, ABCA12, OSBPL7, OBSCN, NHSL3, NLRP14, TTC28, KMT2E, COL12A1, TNS3, MCPH1, OR1Q1,
PLB1, ZRANB1, LRRTM4, TOX3, AXL, PDE1A, PRRC2A, ENO3, CLTCL1, DRC4, LAMA1, SP3, MYO5C, CD4, FOXK2, ATF7IP, NTN3, FAM135A, MCM7, PIK3CD, ACAD10, ILDR1, NTNG2, COL6A6, TMEM86A,
MYH11, LTBR, OR9K2, BIN1, OTOL1, CLEC14A, KANK2, LRRC26, TSSK6, SPTA1, BPIFA1, KIF21A, AMDHD2, MRPS7, CIDEC, OR4F6, DNAH6, MUCL3, ARHGAP33, GRID2, HIC1, ATP9A, CARD6, CNTNAP2, PCDHB16,
TRIM38, DLG2, BEGAIN, ZNF215, CYP1A1, ATP1A2, VDAC2, SLC35F3, MUC16, PITRM1, TRIP12, HNRNPAB, F2RL1, ZFHX3, ATP8B3, MAP3K19, LETM1, MIEF2, YLPM1, ZNF318, LUC7L3, AFDN, SUCLG1, ANKRD36C, DPCD,
SUPT20H, PRPF4, ZP2, DST, RCBTB1, BIRC6, ASB15, DNAAF1, PCBP4, ITGA4, SOCS6, ZNF606, RBCK1, DDX41, MSH3, PCNP, PARD6B, ANKRD24, SYPL2, OR4C46, NAA35, NFE2L2, DNAJA4, MXRA8, RNF168,
EPB41L3, TLN1, CLEC1B, TPI1, FAM135B, ITPKC, DCLRE1C, GRIN2A, OR2T33, PKP4, LRIT1, KNDC1, IP6K1, POLK, BMP2K, DET1, ABHD11, GNPTG, DNAH17, TKFC, KCNH6, HLA-A, SLC16A14, SENP7, DRC7,
IFI35, FAT3, PBRM1, CEP85L, MMP7, PITPNM1, MCUR1, ITGAM, DRC1, ATG2A, SRRM2, VWA5B1, GOLGA8IP, MYO7B, HEATR5B, TIFAB, CPSF1, CADPS, PCDHB18P, ZFAT, GNRHR2, RAB3GAP2, AKAP4, ITGB4, MOV10L1,
ZNF621, USP24, SELP, LMNA, ALDH1B1, PASK, MROH2A, FOXI1, GNL2, SETD1A, EEF1A1, SCAF4, HBE1, VPS45, TMEM132D, MAP3K5, SERPINC1, MAP2K4, HTR3D, MMP27, HLA-B, DNAH5, MCC, TRMT44, ZNF7,
ASB3, ADO, SLC34A1, COL5A1, RHOBTB1, CD5L, GOLGA6B, ARSI, SLC17A8, RASEF, OTC, CCDC146, FBXO48, GLCE, TECTA, ATR, ARL1, GRIK5, COL4A3, NR2E3, PCNT, CASZ1, PGM2L1, CDCA2, MC1R,
DOK2, PCLO, OR4K2, TNS2, CFAP65, ITGA11, AGBL3, RB1CC1, CCDC138, LY75
